# PMC9589005-mmc2.xlsx-DP DN 6-Unnamed 0

Organism: Homo sapiens
Source: Enrichr library Rummagene signatures
Set type: gene sets mined from supplementary tables of open-access papers
Resource: https://rummagene.com/

Labelled down (18):
- TBC1D4 (TBC1 domain family member 4)
- MAF (MAF bZIP transcription factor)
- KLRD1 (killer cell lectin like receptor D1)
- JUN (Jun proto-oncogene, AP-1 transcription factor subunit)
- RGS1 (regulator of G protein signaling 1)
- GZMH (granzyme H)
- GZMB (granzyme B)
- HLA-DQA1 (major histocompatibility complex, class II, DQ alpha 1)
- CD7 (CD7 molecule)
- KLRB1 (killer cell lectin like receptor B1)
- MT-ND4 (mitochondrially encoded NADH dehydrogenase 4)
- ICOS (inducible T cell costimulator)
- HLA-DQA2 (major histocompatibility complex, class II, DQ alpha 2)
- RPL27A (ribosomal protein L27a)
- PDCD1 (programmed cell death 1)
- ARID5B (AT-rich interaction domain 5B)
- FOS (Fos proto-oncogene, AP-1 transcription factor subunit)
- SAMSN1 (SAM domain, SH3 domain and nuclear localization signals 1)

Study: PMC9589005
